# Hypermagnesemia

Organism: Homo sapiens
Source: Harmonizome dataset DisGeNET Gene-Disease Associations
Set type: disease
Association: gene-disease associations curated from genetic association studies
Measurement: genetic association by data aggregation from genome-wide association and other genetic association studies

An abnormally increased magnesium concentration in the blood. (Human Phenotype Ontology, HP_0002918)

Genes (13):
ALDOB SLC39A14 AP2S1 PTH SLC12A3 GNA11 ATP2C1 SLC30A10 LPA ALB CLDN10 CLCNKB CASR

Link: https://www.disgenet.org/browser/0/1/0/C1522135
